Set: positive regulation of transcription from RNA polymerase II promoter (GO:0045944)
Species: Caenorhabditis elegans
Database: WormEnrichr library Coexpression Predicted GO Biological Process 2018
Set type: genes predicted for the term from their co-expression with genes already linked to it

Genes (126):
aat-3, aex-3, afd-1, ags-3, ast-1, B0198.3, bug-1, cam-1, cbp-1, ced-11, ceh-20, ceh-27, ceh-31, ceh-34, ceh-6, cfz-2, chd-3, che-2, cls-3, cnt-2, coh-1, cst-1, daf-1, daf-19, daf-3,
dct-1, dep-1, dgn-1, dlg-1, dma-1, dpy-22, dpy-27, dsh-1, dyf-1, ebax-1, efn-4, egl-27, egl-30, egl-46, elks-1, epc-1, epg-7, eya-1, F10E7.9, F14B4.1, F47G4.4, fmi-1, fox-1, ftt-2, gei-4,
gldi-4, grdn-1, hbl-1, hmg-1.2, hmr-1, hst-3.2, jac-1, jmjd-3.1, jnk-1, kal-1, ksr-1, lad-2, ldb-1, let-19, let-526, lgl-1, lim-4, lim-7, lin-17, lin-59, lin-66, lrch-1, mab-20, madd-2, magi-1,
mapk-15, mbk-2, mec-8, mig-10, mig-15, mps-2, myrf-2, nab-1, nsy-1, pag-3, pbrm-1, pha-4, pkn-1, plx-2, pros-1, ptp-3, rabr-1, rgs-1, sax-3, sdn-1, set-16, sfrp-1, sma-9, snx-27, sor-1,
spat-3, spc-1, sup-26, sup-37, syd-1, syd-2, syg-1, syg-2, tbx-2, ten-1, tlp-1, toca-1, tol-1, ttx-1, twf-2, unc-3, unc-30, unc-5, unc-6, unc-70, unc-73, unc-84, unc-86, vab-3, zag-1,
zfp-1
